# Bladder_Wu08_24genes

Organism: Homo sapiens
Source: GeneSigDB
Tissue: Bladder
Study organism: Human
Platform: affy_U133A
Source paper: PMID 18724390, Table31

Table 3. Gene expression differences found with the analysis of cell migration in vitro compared to normal bladder and tumor stage of primary human bladder tumors

Genes (20):
- AGR2 (anterior gradient 2, protein disulphide isomerase family member)
- AHNAK2 (AHNAK nucleoprotein 2)
- AKR1C2 (aldo-keto reductase family 1 member C2)
- CDH1 (cadherin 1)
- CLU (clusterin)
- CST6 (cystatin E/M)
- CXCL1 (C-X-C motif chemokine ligand 1)
- EFEMP1 (EGF-like fibulin extracellular matrix protein 1)
- EFNB2 (ephrin B2)
- EPS8 (EGFR pathway substrate 8, signaling adaptor)
- FN1 (fibronectin 1)
- JUP (junction plakoglobin)
- MEST (mesoderm specific transcript)
- MSN (moesin)
- MT1E (metallothionein 1E)
- NNMT (nicotinamide N-methyltransferase)
- RAB31 (RAB31, member RAS oncogene family)
- SERPINE1 (serpin family E member 1)
- TM4SF1 (transmembrane 4 L six family member 1)
- VCAN (versican)
